Limnospira maxima: curated Gene Ontology annotations
Source: UniProt-GOA
Evidence codes: ISS sequence or structural similarity

plasma membrane-derived thylakoid membrane (cellular component, GO:0031676)
- P83689 (Orange carotenoid-binding protein): located in, ISS
